acrosomal vesicle (GO:0001669)
Mus musculus, miEAA, GO Annotations indirect mature

microRNAs (117):
- mmu-miR-489-3p
- mmu-miR-155-5p
- mmu-miR-665-3p
- mmu-miR-758-3p
- mmu-miR-374c-5p
- mmu-miR-139-5p
- mmu-miR-449c-5p
- mmu-miR-466j
- mmu-miR-466d-5p
- mmu-miR-449a-5p
- mmu-miR-804
- mmu-miR-340-5p
- mmu-miR-511-3p
- mmu-miR-297a-5p
- mmu-miR-338-5p
- mmu-miR-362-5p
- mmu-miR-137-3p
- mmu-miR-466n-5p
- mmu-miR-455-5p
- mmu-miR-149-5p
- mmu-miR-1954
- mmu-miR-367-3p
- mmu-miR-29b-3p
- mmu-miR-466o-3p
- mmu-miR-466i-5p
- mmu-miR-369-3p
- mmu-miR-329-3p
- mmu-miR-1187
- mmu-miR-210-3p
- mmu-miR-34b-5p
- mmu-miR-339-5p
- mmu-miR-883b-3p
- mmu-miR-466h-5p
- mmu-miR-32-5p
- mmu-miR-221-3p
- mmu-miR-1195
- mmu-miR-466q
- mmu-miR-380-3p
- mmu-miR-883a-3p
- mmu-miR-876-5p
- mmu-miR-873a-5p
- mmu-miR-466k
- mmu-miR-759
- mmu-miR-363-5p
- mmu-miR-3089-5p
- mmu-miR-466i-3p
- mmu-miR-292a-5p
- mmu-miR-146b-5p
- mmu-miR-298-5p
- mmu-miR-324-3p
- mmu-miR-34c-5p
- mmu-miR-466b-5p
- mmu-miR-466m-5p
- mmu-miR-5135
- mmu-miR-466p-5p
- mmu-miR-539-3p
- mmu-miR-211-5p
- mmu-miR-466m-3p
- mmu-miR-34a-5p
- mmu-miR-466e-5p
- mmu-miR-546
- mmu-miR-290a-5p
- mmu-miR-125b-5p
- mmu-miR-742-3p
- mmu-miR-297c-5p
- mmu-miR-381-3p
- mmu-miR-223-3p
- mmu-miR-194-5p
- mmu-miR-669f-3p
- mmu-miR-709
- mmu-miR-425-5p
- mmu-miR-743b-3p
- mmu-miR-17-5p
- mmu-miR-124-3p
- mmu-miR-8111
- mmu-let-7b-5p
- mmu-miR-297b-5p
- mmu-miR-6955-3p
- mmu-miR-667-3p
- mmu-miR-743a-3p
- mmu-miR-181a-5p
- mmu-miR-362-3p
- mmu-miR-466o-5p
- mmu-miR-466g
- mmu-miR-466l-3p
- mmu-miR-1198-5p
- mmu-miR-449b
- mmu-miR-466c-5p
- mmu-miR-669c-3p
- mmu-miR-26a-5p
- mmu-miR-92a-3p
- mmu-miR-34a-3p
- mmu-miR-1264-3p
- mmu-miR-466l-5p
- mmu-miR-19b-3p
- mmu-miR-3082-5p
- mmu-miR-204-5p
- mmu-miR-669m-5p
- mmu-miR-136-5p
- mmu-let-7e-5p
- mmu-miR-466f-3p
- mmu-miR-25-3p
- mmu-miR-1946b
- mmu-miR-92b-3p
- mmu-miR-467f
- mmu-miR-146a-5p
- mmu-miR-363-3p
- mmu-miR-190a-5p
- mmu-miR-694
- mmu-miR-706
- mmu-miR-1946a
- mmu-miR-222-3p
- mmu-miR-541-5p
- mmu-miR-466a-5p
- mmu-miR-146a-3p
- mmu-miR-193b-3p
- mmu-miR-1199-5p
